Organism: Saccharomyces cerevisiae S288C
Source: Alliance of Genome Resources disease annotations
Evidence codes: IMP mutant phenotype; ISS sequence or structural similarity

Associated genes (1):
- ATP6 (F1F0 ATP synthase subunit a): implicated, IMP PMID:37083953; ISS based on MT-ATP6 (Hsa) PMID:37083953

Disease: Leber hereditary optic neuropathy and dystonia
A Leber plus disease characterized by Leber hereditary optic neuropathy and dystonia that has material basis in mutation in the mitochondrial genes MTND6, MTND4, MTND1 or MTND3 that make up the mitochondrial complex I.
Identifier: DOID:0111755
Synonyms: familial dystonia with visual failure and striatal lucencies; LDYT; Leber Hereditary Optic Neuropathy With Dystonia; Leber optic atrophy with dystonia; Marsden Syndrome
Parent terms: is a Leber plus disease; is a dystonia
